Organism: Gallus gallus
Source: Gene Ontology annotations
Aspect: molecular function
Evidence codes: IEA electronic annotation

Genes annotated directly (1):
- RPS6KA5 (ribosomal protein S6 kinase A5): enables, IEA

GO term: histone H2AS1 kinase activity
Catalysis of the reaction: histone H2A-serine (position 1) + ATP = histone H2A-phosphoserine (position 1) + ADP. This reaction is the addition of a phosphate group to the serine residue at position 1 of histone H2A.
Identifier: GO:0044024
Synonyms: histone kinase activity (H2A-S1 specific); histone serine kinase activity (H2A-S1 specific); histone-serine kinase activity (H2A-S1 specific)
Parent terms: is a protein serine/threonine kinase activity; is a histone H2A kinase activity
